microRNA set: CAUUGCC
Species: Homo sapiens
Database: miEAA, miRBase Seed family mature

microRNAs (1):
hsa-miR-4317
